Galectin-3 (LGALS3)
Therapeutic Target Database, clinical trial target

Gene: LGALS3
Synonyms: Mac-2 antigen; MAC2; Lectin L-29; Laminin-binding protein; L-31; IgE-binding protein; Galactoside-binding protein; Galactose-specific lectin 3; Gal-3; GALBP; Carbohydrate-binding protein 35; Carbohydrate binding protein 35; CBP 35; Beta-galactoside-binding protein LGALS3; 35 kDa lectin
Function: May mediate with the alpha-3, beta-1 integrin the stimulation by CSPG4 of endothelial cells migration. Together with DMBT1, required for terminal differentiation of columnar epithelial cells during early embryogenesis. In the nucleus: acts as a pre-mRNA splicing factor. Involved in acute inflammatory responses including neutrophil activation and adhesion, chemoattraction of monocytes macrophages, opsonization of apoptotic neutrophils, and activation of mast cells. Together with TRIM16, coordinates the recognition of membrane damage with mobilization of the core autophagy regulators ATG16L1 and BECN1 in response to damaged endomembranes. Galactose-specific lectin which binds IgE.

Drugs by highest clinical status
Phase 2: GR-MD-02 (inhibitor); GB0139; GB0139
Investigative: PFFFFF (inhibitor); 2,3,5,6-Tetrafluoro-4-Methoxy-Benzamide (inhibitor)
